Organism: Homo sapiens
Source: miEAA, miRPathDB GO Molecular function mature

microRNAs (12):
hsa-miR-143-3p, hsa-miR-625-3p, hsa-miR-193b-3p, hsa-miR-196b-5p, hsa-miR-892b, hsa-miR-206, hsa-miR-130a-3p, hsa-miR-199a-5p, hsa-miR-138-5p, hsa-miR-422a, hsa-miR-223-3p, hsa-miR-126-3p

microRNA set: oxidoreductase activity acting on paired donors with incorporation or reduction of molecular oxygen NAD(P)H as one donor and incorporation of one atom of oxygen
